Organism: Homo sapiens
Source: HGNC gene groups

Members (2):
- CYP7A1
- CYP7B1

Gene group: Cytochrome P450 family 7 (CYP7)
Identifier: HGNC group 1005
Parent terms: subgroup of Cytochrome P450s (CYP)
